Organism: Homo sapiens
Source: Gene Ontology annotations
Aspect: biological process
Evidence codes: IDA direct assay; IEA electronic annotation; IGI genetic interaction; IMP mutant phenotype; ISS sequence or structural similarity; TAS traceable author statement

Genes annotated directly (15):
- PLSCR1 (phospholipid scramblase 1): involved in, IMP PMID:26745724
- PRTN3 (proteinase 3): involved in, IDA PMID:17712045
- CSK (C-terminal Src kinase): involved in, IEA
- RACK1 (receptor for activated C kinase 1): involved in, IMP PMID:21347310
- SNX3 (sorting nexin 3): involved in, IMP PMID:23237080
- ADIPOQ (adiponectin, C1Q and collagen domain containing): involved in, IDA PMID:10961870
- SYT11 (synaptotagmin 11): involved in, ISS; IEA
- PIP4P2 (phosphatidylinositol-4,5-bisphosphate 4-phosphatase 2): involved in, ISS; IEA
- SIRPA (signal regulatory protein alpha): involved in, ISS (occurs in microglial cell; occurs in macrophage); ISS (occurs in microglial cell)
- DYSF (dysferlin): acts upstream of or within, IMP PMID:18276788 | involved in, IEA
- FCGR2B (Fc gamma receptor IIb): involved in, TAS PMID:26683154
- MIR181B1 (microRNA 181b-1): involved in, IGI with FPR2 (occurs in macrophage) PMID:25505240
- TGFB1 (transforming growth factor beta 1): involved in, IEA
- CD47 (CD47 molecule): involved in, ISS (occurs in microglial cell; occurs in macrophage)
- TLR2 (toll like receptor 2): involved in, ISS (occurs in cerebral cortex; has input APP)

Complexes and other annotated entities (1):
- Amyloid-beta protein 42 oligomeric complex: involved in, IDA (occurs in microglial cell; part of microglial cell activation) PMID:28912710

Further genes annotated to more specific terms (4):
- CD300A (CD300a molecule)
- HMGB1 (high mobility group box 1)
- CD300LF (CD300 molecule like family member f)
- APPL1 (adaptor protein, phosphotyrosine interacting with PH domain and leucine zipper 1)

GO term: negative regulation of phagocytosis
Any process that stops, prevents, or reduces the frequency, rate or extent of phagocytosis.
Identifier: GO:0050765
Synonyms: down regulation of phagocytosis; down-regulation of phagocytosis; downregulation of phagocytosis
Parent terms: is a negative regulation of endocytosis; is a regulation of phagocytosis
Regulates: negatively regulates phagocytosis
Child terms with annotated genes: negative regulation of phagocytosis, engulfment (1); negative regulation of Fc-gamma receptor signaling pathway involved in phagocytosis (1); negative regulation of apoptotic cell clearance (2)
